increased susceptibility to autoimmune disorder
Mus musculus (genes given as human orthologs), Harmonizome dataset MPO Gene-Phenotype Associations

greater likelihood that an organism will develop disease characterized by production of antibodies that react with host tissues or immune effector cells that are autoreactive to endogenous peptides (Mammalian Phenotype Ontology, MP_0005350)

Link: http://www.informatics.jax.org/searches/Phat.cgi?id=MP:0005350
Set type: phenotype
Association: gene-phenotype associations from phenotyping studies of knockout mice
Measurement: association by various assays depending on phenotype

Genes (116):
ACKR4, AIRE, APOE, ASH1L, BCL2L11, BTLA, C1QTNF3, CBLB, CCR7, CD19, CD200, CD247, CD274, CD276, CD28, CD300LF, CD38, CD44, CD55, CD74, CD86, CNTF, CORO1A, CX3CR1, CXCL10,
CYTL1, DNASE1, DUSP1, E2F1, E2F2, ECM1, ENTPD7, FAS, FASLG, FCGR2B, FFAR2, FOXP3, FPR2, FYN, GADD45B, HCST, HLA-E, HR, HRH3, ICOS, IFNB1, IFNG, IFNGR1, IGHM, IL1R1,
IL2, IL21, IL21R, IL25, IL27, IL27RA, IL2RB, IL4, IL6ST, IL9R, INS, LAT, LEPR, LGALS1, LGALS9B, LYN, MAP4K1, MAPK3, MBP, MIR140, MMP2, MOG, MPO, MR1, MTA2,
MTUS1, MUC19, NFE2L2, NFIL3, NGFR, NOS2, NR3C1, PDCD1, PDCD1LG2, PECAM1, PGAP3, PGLYRP1, POLB, PPARG, PTPRC, PTPRN, PTPRZ1, RASGRP1, RNF128, SCARF1, SELP, SIT1, SOCS3, SOD3, SYT7,
TBC1D10C, TIGIT, TLR4, TLR5, TNFRSF1A, TNFRSF1B, TNFSF10, TNIP1, TREX1, TUSC2, USP25, VDR, VTCN1, VWF, ZAP70, ZC3H12D
